Organism: Candidozyma auris
Source: Gene Ontology annotations
Aspect: molecular function
Evidence codes: IEA electronic annotation

Genes annotated directly (1):
- XOG1 (glucan 1,3-beta-glucosidase): enables, IEA

GO term: glucan endo-1,6-beta-glucosidase activity
Catalysis of the random hydrolysis of (1->6) linkages in (1->6)-beta-D-glucans.
Identifier: GO:0046557
Synonyms: endo-(1,6)-beta-D-glucanase activity
Parent terms: is a beta-glucosidase activity
